Organism: Homo sapiens
Source: miEAA, NPInter mature

microRNAs (71):
hsa-miR-581, hsa-miR-218-2-3p, hsa-miR-1284, hsa-miR-3118, hsa-miR-7-1-3p, hsa-miR-1283, hsa-miR-589-3p, hsa-miR-3163, hsa-miR-1243, hsa-miR-29b-2-5p, hsa-miR-101-3p, hsa-miR-513a-3p, hsa-miR-29c-3p, hsa-miR-96-3p, hsa-miR-516b-3p, hsa-miR-100-3p, hsa-miR-3121-3p, hsa-miR-616-3p, hsa-miR-3065-3p, hsa-miR-6838-5p, hsa-miR-516a-3p, hsa-miR-125b-5p, hsa-miR-520d-3p, hsa-miR-7-2-3p, hsa-miR-645,
hsa-miR-361-3p, hsa-miR-573, hsa-miR-539-5p, hsa-miR-3168, hsa-miR-367-3p, hsa-miR-524-3p, hsa-miR-548b-3p, hsa-miR-592, hsa-miR-424-3p, hsa-miR-29a-3p, hsa-miR-2052, hsa-miR-223-3p, hsa-miR-466, hsa-miR-519c-3p, hsa-miR-186-3p, hsa-miR-888-3p, hsa-miR-200b-3p, hsa-miR-134-5p, hsa-miR-34b-3p, hsa-miR-1207-3p, hsa-miR-1303, hsa-miR-1909-3p, hsa-miR-200a-3p, hsa-miR-2053, hsa-miR-148a-3p,
hsa-miR-34a-3p, hsa-miR-493-3p, hsa-miR-15a-3p, hsa-miR-133b, hsa-miR-889-3p, hsa-miR-590-3p, hsa-miR-15b-3p, hsa-miR-298, hsa-miR-195-3p, hsa-miR-2054, hsa-miR-133a-3p, hsa-miR-16-1-3p, hsa-miR-569, hsa-miR-586, hsa-miR-3199, hsa-miR-3162-5p, hsa-miR-497-3p, hsa-miR-129-2-3p, hsa-miR-577, hsa-miR-556-3p, hsa-miR-548f-3p

microRNA set: NEBL
